Organism: Saccharomyces cerevisiae S288C
Source: Saccharomyces Genome Database phenotype annotations

Genes whose perturbation gives this phenotype (1):
- PHO80 (Pho80p): null, classical genetics, rich medium, intracellular concentrations of calcium, sodium, potassium, magnesium, manganese, cobalt, iron, and  PMID:20429018

Phenotype: chemical compound accumulation: increased (metal atom)
Parent terms: is a chemical compound accumulation: increased
